Organism: Pseudomonas aeruginosa PAO1
Source: Gene Ontology annotations
Aspect: molecular function
Evidence codes: IBA biological aspect of ancestor; IDA direct assay; IEA electronic annotation

Genes annotated directly (2):
- phzM: enables, IDA PMID:17253782; IBA
- PA1200 (hypothetical protein): enables, IBA

Genes annotated directly: enables, IEA (25):
- cobI (precorrin-2 C(20)-methyltransferase)
- PA0175
- PA0503 (biotin synthesis protein BioC)
- PA0547 (transcriptional regulator)
- PA0558 (hypothetical protein)
- PA1563 (23S rRNA (cytidine(2498)-2'-O)-methyltransferase RlmM)
- PA1814 (hypothetical protein)
- PA2036 (hypothetical protein)
- PA2650 (hypothetical protein)
- PA2679 (hypothetical protein)
- PA3119 (hypothetical protein)
- PA3348
- PA3456 (tRNA 5-methylaminomethyl-2-thiouridine biosynthesis bifunctional protein MnmC)
- PA3882 (hypothetical protein)
- PA4617 (hypothetical protein)
- PA4627
- PA4800 (hypothetical protein)
- PA5127 (rRNA methylase)
- PA5459 (hypothetical protein)
- pilK
- pmtA
- rlmD
- tpm (thiopurine S-methyltransferase)
- trmA (tRNA (uracil-5-)-methyltransferase)
- wspC

Further genes annotated to more specific terms (35):
cobA, cobL, cobM, cysG, ftsJ, hemK, ksgA, PA0017, PA0354, PA0370, PA0419, PA0510, PA1678, PA2179, PA2564, PA2735, PA3048, PA3388, PA3680, PA3806, PA3817, PA3840, PA4004, PA4420, PA4422,
PA4936, PA5019, PA5071, PA5546, pcm, prmA, rsmG, trmB, trmD, ubiG

GO term: S-adenosylmethionine-dependent methyltransferase activity
Catalysis of the transfer of a methyl group from S-adenosyl-L-methionine to a substrate.
Identifier: GO:0008757
Synonyms: S-adenosyl methionine-dependent methyltransferase activity; SAM-dependent methyltransferase activity
Parent terms: is a methyltransferase activity
Child terms with annotated genes: protein-L-isoaspartate (D-aspartate) O-methyltransferase activity (1); tRNA (5-methylaminomethyl-2-thiouridylate)(34)-methyltransferase activity (1); uroporphyrin-III C-methyltransferase activity (3); thiopurine S-methyltransferase activity (1); rRNA methyltransferase activity (21); cyclopropane-fatty-acyl-phospholipid synthase activity (1); protein-glutamate O-methyltransferase activity (3); site-specific DNA-methyltransferase (adenine-specific) activity (1); polyprenyldihydroxybenzoate methyltransferase activity (1); lysine N-methyltransferase activity (1); tRNA (guanine) methyltransferase activity (2); tRNA (adenine) methyltransferase activity (2); tRNA (cytidine) methyltransferase activity (2); tRNA (uracil(54)-C5)-methyltransferase activity, S-adenosyl methionine-dependent (1); precorrin-2 C20-methyltransferase activity (1); trans-aconitate 2-methyltransferase activity (1); protein-glutamine N-methyltransferase activity (3); precorrin-6Y C5,15-methyltransferase (decarboxylating) activity (1); precorrin-4 C11-methyltransferase activity (1); 3-demethylubiquinol 3-O-methyltransferase activity (1)
